# prephenate dehydrogenase (NADP+) activity

Organism: Schizosaccharomyces pombe
Source: Gene Ontology annotations
Aspect: molecular function
Evidence codes: IEA electronic annotation

Catalysis of the reaction: NADP+ + prephenate = (4-hydroxyphenyl)pyruvate + CO2 + NADPH.

Genes annotated directly (1):
- tyr1 (NADP-dependent prephenate dehydrogenase Tyr1): enables, IEA

Identifier: GO:0004665
Parent terms: is a oxidoreductase activity, acting on the CH-CH group of donors, NAD or NADP as acceptor
